Organism: Homo sapiens
Source: Orphanet rare diseases and associated genes

Associated genes (1):
- FAR1: disease-causing germline mutation(s), PMID:25439727

Disease: Fatty acyl-CoA reductase 1 deficiency
A rare disorder of plasmalogen biosynthesis characterized by syndromic severe intellectual disability with congenital cataracts, early-onset epilepsy, microcephaly, global developmental delay, growth retardation and short stature, and spastic quadriparesis. Dysmorphic facial features may be present, including high-arched eyebrows, flattened nasal root, hypertelorism, and long and smooth philtrum. Rhizomelia is not part of the syndrome. Cerebellar atrophy, white matter abnormalities, and Dandy-Walker malformation have been described on brain imaging.
Identifier: ORPHA:438178
Parent terms: is a Disorder of plasmalogens biosynthesis; is a Neurometabolic disease; is a Peroxisomal disease with epilepsy; is a Rare syndromic intellectual disability without multiple congenital anomalies/dysmorphic syndrome; is a Metabolic disease with cataract
